SOX4 human tf ARCHS4 coexpression
Homo sapiens, Enrichr library ARCHS4 TFs Coexp

Set type: genes whose expression correlates most with the named gene across public RNA-seq samples
Resource: http://amp.pharm.mssm.edu/archs4

Genes (299):
IGDCC4, TRA2A, INSR, LRRC49, ANKRD10, CALM2, TBL1XR1, RP11-490K7.4, ZNF286B, NHLH2, FAM110B, ZNF791, TCF12, MTSS1, UBE2Q2P2, ZNF334, CRB1, POU3F4, SUMO2, RBM4B, GRIA4, GPR148, CORO2B, BTF3L4, ZNF532,
TP53BP1, RP11-212F11.1, SLC35F1, FAM117B, DLX1, ST8SIA2, PGAP1, MAGI1, RTN1, MARCKS, NDST3, DAAM1, SSBP2, ZFHX4, ZNF253, ZNF626, KANSL1L, ITGB8, ZNF292, HDAC2, GRIA1, CEP15, TMTC4, ATL1, NOL4L,
IL17REL, ATAT1, RUFY3, IFT81, FNBP1L, KLF7, RSPRY1, SRGAP2B, REEP1, PBX1, ETNK1, SNX27, BCL11A, PAFAH1B3, TMSB15A, MLLT11, TUBA1A, ZNF814, SIAH3, CCDC88A, CDK5R1, CHRNA7, NHSL1, ANK2, SRSF3,
FAM13C, ZDHHC15, ZNF737, ABCA1, NKX2-1, KIAA0408, CTC-412M14.5, GNG2, AKAP9, FXYD6, EPM2AIP1, CRMP1, FEZ1, WNK3, SMAD9, CD200, APC, ENAH, SNCAIP, SLC10A4, NCBP2, SRGAP2C, PABPC1P11, ZNF527, DCLRE1C,
TSC22D2, TTC3, MYT1L, LCORL, CEP170, RPAIN, PIK3R3, GDAP1, EFR3B, CLCN3P1, LYSMD1, CEP95, RP11-113D6.10, DYNC1I2, UBE2B, C18orf32, ELAVL2, EPHA7, RND3, SLC44A5, ZNF250, MPPED2, TMEM108, KIDINS220, AUTS2,
POU3F2, FGD4, RP11-93M12.1, ANKRD46, PDS5B, ASCL1, CNTNAP2, PAK5, MAPK10, DCX, MAPK1IP1L, RP11-611O2.3, ZNF84, CADM1, FRMD8P1, SH2D6, KLHL7, SKA2, RP11-403B2.10, RFTN2, DNAH10OS, RP11-138C24.2, RIMKLB, LRRTM4, ZC2HC1A,
NOVA1, CBX5, JPT1, ARK2C, BRD3, NPFFR1, WSB1, TMSB15B, CXADR, TRIM36, TAGLN3, AP006285.2, XPR1, AP006285.1, FAM171B, MARCHF6, KAT6B, RANBP17, LRRC7, TSPAN6, ZNF43, DLX2, TOX3, AL365202.1, DPYSL5,
DPYSL2, RP4-673D20.3, ELOVL6, NBEA, MAP1B, DRAXIN, RUNX1T1, JAKMIP2, ZNF462, KIF21A, PAK3, ADNP, ZNF234, NFIA, HNRNPH1, SRGAP1, ODF2L, ACVR2A, DLX5, NFIB, MDM4, SUGT1, GSTA4, FOXG1, C6orf62,
STMN2, FZD3, NUDT3, GRIK2, ST18, SRSF6, JAM2, PFN2, ROBO2, MORF4L1, SNRPGP10, SCN3A, SRGAP3, ZNF738, CRYZL1, PXYLP1, ZNF518B, LRP12, CHD7, GLCCI1, C9orf72, ZNF117, PCDHB2, RP11-307A17.2, ATRX,
BOLA2P3, MAGED4B, TCF4, SLC6A15, DTD1, ZNF286A, TIA1, PTPRO, STMN1, ARID2, LCOR, CCND2, SP9, VN1R83P, RO60, RP11-762H8.2, KDM5B, RP11-460E7.8, RP11-397G17.1, IQCF3, GDAP1L1, RUFY2, GET1, ZNF891, ASXL3,
GDPD1, ELAVL4, ZNF536, BEST3, AASS, SNTG1, MAP2, GPHN, NEDD4L, C3orf70, HECTD2, MARK1, ZNF382, ZFP37, ZNF843, AMER2, ADD2, TRIM13, ARMH4, ZNF91, CTTNBP2, SBNO1, IP6K2, MAP3K13, RNFT2,
GRIA3, AC005176.2, LRRC40, NREP, TRO, PTBP2, ZNF677, ZNF714, GPR12, ZNF708, CTD-2554C21.2, AASDHPPT, OR8B5P, GAD1, SLCO5A1, SETBP1, SHISA2, ZNF195, MRPL42, EPHA5, ZBTB8B, SOX6, NRXN3, BAZ2B
